# TSSK3 (testis specific serine kinase 3)

Organism: Homo sapiens
Source: KEA3, GTEx.coexp library
Content: genes co-expressed with the kinase across GTEx samples

Co-expressed genes (300):
ABHD1, ACRBP, ACSBG2, ACTL10, ACTL7A, ACTL7B, ACTL9, ACTRT2, ADAM29, ADCY10, ADIG, ANKMY1, APH1B, ARMC12, ARRDC5, ATRIP, AURKC, BANF2, BOD1L2, BPIFA3, BRAP, C10orf62, C11orf42, C12orf42, C16orf82,
C16orf86, C16orf90, C1orf56, C20orf141, C2orf42, C3orf22, C5orf58, C8orf74, CABLES2, CABYR, CALR3, CATSPER1, CATSPER4, CATSPERG, CBY2, CCDC116, CCDC157, CCDC182, CCDC185, CCDC196, CCDC200, CCDC27, CCDC7, CCDC70, CDIPTOSP,
CEP295NL, CFAP92, CFAP97D1, CHCT1, CIMIP2A, CIMIP4, CLDND2, CLPB, CMTM1, CMTM2, CNBD2, CNTD1, CPA5, CRISP2, CSMD2-AS1, CSNK1G2, CSNK1G2-AS1, CXorf65, DBIL5P, DCAF15, DDI1, DDX20, DNAJB3P, DNAJB8, DNAJC4,
DNAJC5B, DRC5, DRICH1, EGLN2, EHD1, ELOF1, ETV2, FAM209A, FAM209B, FAM217A, FAM221B, FAM229A, FAM238A, FANCD2OS, FBRS, FBXL13, FBXO24, FIMP1, FNDC11, FNDC8, FREY1, FSCN3, GAPDHS, GARIN1A, GARIN1B,
GARIN3, GARIN5B, GGA1, GK3, GSG1, GTSF1, GTSF1L, H1-7, H3-5, HEATR4, HMGB4, HSPA1L, IGSF11-AS1, IQCF1, IQCF2, IQCF3, IQCN, IRAG1-AS1, IRGC, ISG20L2, ITPRIPL1, IZUMO2, JARID2-AS1, KIF27, KLHL10,
LEF1-AS1, LELP1, LEMD1, LINC00347, LINC00658, LINC00927, LINC01095, LINC01191, LINC01471, LINC01890, LINC02395, LINC02583, LINC02860, LMBR1L, LOXHD1, LRCH4, LRRC74A, LRWD1, LYZL1, LYZL2, LYZL4, MACROD2-AS1, MAP3K14-AS1, MED26, MEI1,
MEPCE, MISFA, MORN3, MRGBP, MS4A14, NAA80, NDUFV2-AS1, NOS2P3, NOXRED1, NPIPB6, NR6A1, NSUN4, NT5C1B, NUP214, NUPR2, NUTM1, OAZ3, ODF1, ODF2, OR2H1, PAOX, PCP2, PCSK4, PHACTR2-AS1, PHKG2,
PIAS4, PP2D1, PPP1R35, PRC1-AS1, PRMT5-AS1, PROCA1, PRR22, PRR30, PRSS37, PRSS55, QRICH2, R3HCC1L, RFPL3S, RFX1, RGSL1, RNF133, RNF138, RNF148, RNF151, RNF32, ROPN1L, RPGRIP1, RPL10L, RSPH9, SAXO4,
SAXO5, SCP2D1, SHARPIN, SIRPD, SLC22A14, SLC22A16, SLC26A8, SLC6A16, SLFNL1, SMCP, SMG7-AS1, SMKR1, SOFU1, SPACA1, SPACA3, SPACA4, SPACA7, SPACDR, SPATA12, SPATA19, SPATA21, SPATA3, SPATA31C1, SPATA31F1, SPATA31G1,
SPATA32, SPATA33, SPATA42, SPATA46, SPATC1, SPDYA, SPDYE1, SPEM1, SPEM2, SPMAP2, SPMIP3, SPMIP4, SPPL2C, SRRM5, SRRT, STK11, STPG3, SUN5, SWT1, SYCE2, TBATA, TBC1D21, TBC1D28, TCP11, TEKT3,
TEKTIP1, TESMIN, TEX22, TEX35, TEX38, TEX44, TEX46, TEX53, TEX56P, TIMD4, TLE4, TMCO2, TMCO5A, TMEM210, TMEM239, TMEM270, TNP1, TPPP2, TSACC, TSGA10IP, TSGA13, TSKS, TSPAN16, TSSK4, TTC16,
TTLL10, TULP2, TXNDC2, UBE2J2, UBL4B, UBQLN3, UBQLNL, USP42, UVRAG-DT, VCF1, VRK3, WBP2NL, WDR53, YBX2, ZBTB20-AS1, ZC3H11D, ZFAND4, ZMYND15, ZNF20, ZNF200, ZNF487, ZNF646, ZNF683, ZNF688, ZNRF4
